transition metal ion binding (GO:0046914)
Caenorhabditis elegans, WormEnrichr library Coexpression Predicted GO Molecular Function 2018

Set type: genes predicted for the term from their co-expression with genes already linked to it

Genes (117):
- abhd-3.2 (AB hydrolase-1 domain-containing protein;Protein abhd-3.2)
- acl-7 (Phospholipid/glycerol acyltransferase domain-containing protein)
- aco-2 (putative aconitate hydratase, mitochondrial)
- acox-1.4 (Acyl-coenzyme A oxidase acox-1.4)
- ads-1 (Alkyldihydroxyacetonephosphate synthase)
- aldo-1 (Fructose-bisphosphate aldolase 1)
- alh-1 (Aldehyde dehydrogenase domain-containing protein;aldehyde dehydrogenase (NAD(+)))
- alh-11 (Aldehyde dehydrogenase domain-containing protein)
- alh-12 (Aldehyde dehydrogenase domain-containing protein)
- alh-6 (Aldehyde dehydrogenase domain-containing protein;L-glutamate gamma-semialdehyde dehydrogenase)
- alh-9 (Putative aldehyde dehydrogenase family 7 member A1 homolog)
- amt-4 (Ammonium transporter)
- apy-1 (Apyrase apy-1)
- asm-2 (Sphingomyelin phosphodiesterase 2)
- asp-2 (Peptidase A1 domain-containing protein)
- asp-3 (Aspartic protease 3)
- asp-4 (Aspartic protease 4)
- asp-5 (Peptidase A1 domain-containing protein)
- B0303.11 (Solute carrier family 12 protein B0303.11)
- bcat-1 (Branched-chain-amino-acid aminotransferase, cytosolic)
- best-14 (Bestrophin homolog 14)
- C31H5.6 (BAAT/Acyl-CoA thioester hydrolase C-terminal domain-containing protein;BAAT/acyl-CoA thioester hydrolase protein)
- cah-4 (Alpha-carbonic anhydrase domain-containing protein)
- ceeh-2 (Epoxide hydrolase 2)
- cept-1 (diacylglycerol cholinephosphotransferase)
- cest-26 (Carboxylic ester hydrolase)
- cpz-2 (cathepsin X)
- csq-1 (Calsequestrin)
- ctsa-1.1 (Serine carboxypeptidase ctsa-1.1)
- ctsa-2 (Carboxypeptidase)
- ctsa-3.1 (Serine carboxypeptidase ctsa-3.1)
- cyp-33C7 (CYtochrome P450 family)
- cyp-33C9 (CYtochrome P450 family)
- cyp-34A8 (CYtochrome P450 family)
- dhcr-24 (Delta(24)-sterol reductase;Delta(24)-sterol reductase homolog dhcr-24)
- dhs-3 (Protein dhs-3)
- ech-5 (Enoyl-CoA hydratase, mitochondrial)
- ech-7 (putative enoyl-CoA hydratase, mitochondrial)
- elo-2 (Long chain fatty acid elongase 2)
- elo-6 (Long chain fatty acid elongase 6)
- eppl-1 (Ethanolamine-phosphate phospho-lyase homolog 1)
- exc-15 (NADP-dependent oxidoreductase domain-containing protein)
- F09E5.3 (Putative deoxyribose-phosphate aldolase)
- F11F1.1 (DUF148 domain-containing protein;SXP/RAL-2 family protein Ani s 5-like cation-binding domain-containing protein)
- F32H5.1 (Peptidase C1A papain C-terminal domain-containing protein)
- F35C8.5 (Cholesterol 25-hydroxylase-like protein)
- F56F10.1 (Putative serine protease F56F10.1)
- fard-1 (Fatty acyl-CoA reductase)
- fat-2 (Delta(12) fatty acid desaturase fat-2;Fatty acid desaturase)
- fat-4 (Delta(5) fatty acid desaturase fat-4)
- fat-6 (Delta(9)-fatty-acid desaturase fat-6)
- fshr-1 (G-protein coupled receptors family 1 profile domain-containing protein)
- fut-1 (Alpha-(1,3)-fucosyltransferase fut-1)
- gba-1 (Putative glucosylceramidase 1)
- gcp-2.1 (Glutamate carboxypeptidase 2 homolog)
- gcst-1 (Aminomethyltransferase)
- ges-1 (Gut esterase 1)
- gldc-1 (Glycine cleavage system P protein)
- glna-1 (glutaminase)
- glt-1 (Excitatory amino acid transporter)
- gob-1 (Trehalose-phosphatase)
- got-1.2 (Aspartate aminotransferase, cytoplasmic)
- gst-36 (putative glutathione S-transferase gst-36)
- gsy-1 (Glycogen)
- gta-1 (putative 4-aminobutyrate aminotransferase, mitochondrial)
- haao-1 (3-hydroxyanthranilate 3,4-dioxygenase)
- haf-4 (ABC-type antigen peptide transporter)
- haf-9 (ABC-type antigen peptide transporter)
- hmit-1.3 (Proton myo-inositol cotransporter hmit-1.3)
- hpd-1 (4-hydroxyphenylpyruvate dioxygenase)
- ipgm-1 (2,3-bisphosphoglycerate-independent phosphoglycerate mutase)
- itr-1 (Inositol 1,4,5-trisphosphate receptor itr-1)
- ivd-1 (Isovaleryl-CoA dehydrogenase, mitochondrial)
- K07E3.4 (formate--tetrahydrofolate ligase)
- K12H4.7 (Putative serine protease K12H4.7)
- kat-1 (Acetyl-CoA acetyltransferase homolog, mitochondrial)
- klo-1 (Glycoside hydrolase family 1 protein)
- lipl-5 (Lipase lipl-5)
- ltah-1.2 (Peptidase M1 leukotriene A4 hydrolase/aminopeptidase C-terminal domain-containing protein)
- mct-3 (Major facilitator superfamily (MFS) profile domain-containing protein)
- mdh-1 (Malate dehydrogenase, cytoplasmic)
- nhx-8 (Sodium/hydrogen exchanger)
- nlp-40 (Peptide P4)
- oatr-1 (putative ornithine aminotransferase, mitochondrial)
- pcp-1 (Putative serine protease pcp-1)
- pcp-2 (Peptidase S28)
- pcp-3 (Peptidase S28)
- pgk-1 (putative phosphoglycerate kinase)
- pgp-11 (P-GlycoProtein related)
- pgp-3 (Multidrug resistance protein pgp-3)
- pmt-1 (Phosphoethanolamine N-methyltransferase 1)
- pmt-2 (Phosphoethanolamine N-methyltransferase 2)
- prdh-1 (Proline dehydrogenase 1, mitochondrial)
- R07E3.1 (Papain family cysteine protease;Pept_C1 domain-containing protein)
- R08F11.1 (Glycosyl-hydrolase family 116 catalytic region domain-containing protein;Non-lysosomal glucosylceramidase)
- R09F10.1 (Papain family cysteine protease)
- rhr-1 (Ammonium transporter AmtB-like domain-containing protein)
- sma-10 (Leucine-rich repeats and immunoglobulin-like domains protein sma-10)
- spl-1 (Sphingosine-1-phosphate lyase)
- spl-3 (sphinganine-1-phosphate aldolase)
- spp-5 (Saposin B-type domain-containing protein)
- srp-6 (Serpin domain-containing protein)
- sulp-7 (SLC26A/SulP transporter domain-containing protein;STAS domain-containing protein)
- swt-1 (Sugar transporter SWEET1)
- tba-4 (Tubulin alpha chain)
- tdo-2 (Tryptophan 2,3-dioxygenase)
- tpi-1 (Triosephosphate isomerase)
- tps-2 (Alpha,alpha-trehalose-phosphate synthase;Trehalose-6-phosphate phosphatase C-terminal domain-containing protein)
- ugt-17 (glucuronosyltransferase)
- ugt-41 (glucuronosyltransferase)
- vha-6 (V-type proton ATPase 116 kDa subunit a 3)
- Y32F6A.4 (Amino acid transporter transmembrane domain-containing protein)
- Y32F6A.5 (Retinoid-inducible serine carboxypeptidase)
- Y7A5A.1 (Delta(24)-sterol reductase)
- zipt-2.1 (Zinc transporter ZIP3)
- zipt-2.2 (Zinc transporter ZIP3)
- ZK1290.5 (putative oxidoreductase ZK1290.5)
